Organism: Homo sapiens
Source: Enrichr library DisGeNET
Set type: genes associated with a disease
Resource: https://www.disgenet.org

Genes (44):
- ANOS1 (anosmin 1)
- APOE (apolipoprotein E)
- AR (androgen receptor)
- ARNT2 (aryl hydrocarbon receptor nuclear translocator 2)
- AVP (arginine vasopressin)
- BMP2 (bone morphogenetic protein 2)
- BRD2 (bromodomain containing 2)
- CDK4 (cyclin dependent kinase 4)
- CHD7 (chromodomain helicase DNA binding protein 7)
- CSHL1 (chorionic somatomammotropin hormone like 1)
- CYP17A1 (cytochrome P450 family 17 subfamily A member 1)
- CYP19A1 (cytochrome P450 family 19 subfamily A member 1)
- FLNA (filamin A)
- FOXA2 (forkhead box A2)
- GAS1 (growth arrest specific 1)
- GH1 (growth hormone 1)
- GHRH (growth hormone releasing hormone)
- GLI2 (GLI family zinc finger 2)
- GNRH1 (gonadotropin releasing hormone 1)
- GNRHR (gonadotropin releasing hormone receptor)
- HESX1 (HESX homeobox 1)
- HTC2 (hypertrichosis 2 (generalized, congenital))
- IGF1 (insulin like growth factor 1)
- KISS1 (KiSS-1 metastasis suppressor)
- KISS1R (KISS1 receptor)
- LHX3 (LIM homeobox 3)
- LHX4 (LIM homeobox 4)
- NR5A1 (nuclear receptor subfamily 5 group A member 1)
- PAX6 (paired box 6)
- POMC (proopiomelanocortin)
- POU1F1 (POU class 1 homeobox 1)
- PRL (prolactin)
- PROK2 (prokineticin 2)
- PROKR2 (prokineticin receptor 2)
- PROP1 (PROP paired-like homeobox 1)
- SHH (sonic hedgehog signaling molecule)
- SIX3 (SIX homeobox 3)
- SLC20A1 (solute carrier family 20 member 1)
- SMPD3 (sphingomyelin phosphodiesterase 3)
- SOD1 (superoxide dismutase 1)
- SOX2 (SRY-box transcription factor 2)
- SOX3 (SRY-box transcription factor 3)
- SRY (sex determining region Y)
- TACR3 (tachykinin receptor 3)

Set: Hypopituitarism
